GO term: palmitoleyl hydrolase activity
Species: Mus musculus
Database: Gene Ontology annotations
Description: Catalysis of a hydrolase reaction that removes a palmitoleyl moiety, a 16-carbon monounsaturated fatty acid (C16:1), from some substrate.
Identifier: GO:1990699
Parent terms: is a carboxylic ester hydrolase activity
Aspect: molecular function
Evidence codes: IDA direct assay; IEA electronic annotation; ISO sequence orthology; ISS sequence or structural similarity

Genes annotated directly (1):
- Notum (notum palmitoleoyl-protein carboxylesterase): enables, IDA PMID:25771893; IEA; ISS; ISO
